CD40LG (Homo sapiens): relations recorded in curated interaction databases

CD40LG interacts with APOA1 (BioGRID) [PMID 10085035]; BCL2L1 (BIND) [PMID 9372935, 16151013]; BIRC2 (BioGRID) [PMID 23918987]; BIRC3 (BioGRID) [PMID 23918987]; CAPN1 (BIND) [PMID 16094403]; CD40 (DIP/BioGRID/HPRD) [PMID 1280226, 10647992, 23918987]; CD5L (HPRD) [PMID 11981870]; CLU (BIND) [PMID 16113678]; CRYAA (BIND) [PMID 14752512]; CRYAB (BIND/BioGRID) [PMID 14752512, 21357544]; HPR (BioGRID) [PMID 10085035]; IGHG1 (HPRD) [PMID 11525169]; IGKC (HPRD) [PMID 11525169]; MOAP1 (BIND) [PMID 15949439]; PYCARD (BIND) [PMID 14730312]; RIGI (BioGRID) [PMID 32513696]; RNF128 (BioGRID/HPRD) [PMID 18641297]; SH3GLB1 (BIND) [PMID 11161816]; TP53 (HPRD) [PMID 12011072]; TRAF1 (BioGRID) [PMID 23918987]; TRAF2 (BioGRID) [PMID 23918987].